Gene set: ANP32E
Species: Homo sapiens
Database: Harmonizome dataset Pathway Commons Protein-Protein Interactions
Description: acidic (leucine-rich) nuclear phosphoprotein 32 family, member E.  (NCBI Entrez Gene Database, 81611)
Link: http://www.ncbi.nlm.nih.gov/gene/81611
Set type: interacting protein
Association: protein-protein associations from low-throughput or high-throughput protein-protein interaction data
Measurement: association by data aggregation

Genes (20):
ATG7, ATP6V1C1, FOS, FYTTD1, MEPCE, MGMT, NR4A2, PARD3, RDX, RNASEH2B, RPS2, SARS1, SMAD2, SNX2, SNX6, SOX2, SUMO2, UBC, UCHL5, VPS35
